Organism: Mus musculus
Source: miEAA, GO Annotations indirect mature

microRNAs (22):
mmu-let-7e-5p mmu-miR-105 mmu-miR-1193-5p mmu-miR-1199-5p mmu-miR-122-5p mmu-miR-132-3p mmu-miR-15a-5p mmu-miR-1839-5p mmu-miR-1967 mmu-miR-19b-3p mmu-miR-212-3p mmu-miR-298-5p mmu-miR-329-3p mmu-miR-362-3p mmu-miR-379-5p mmu-miR-466f-3p mmu-miR-466i-3p mmu-miR-467f mmu-miR-582-5p mmu-miR-669f-3p mmu-miR-709 mmu-miR-804

microRNA set: basal part of cell (GO:0045178)
